Organism: Mus musculus
Source: miEAA, miRTarBase mature

microRNAs (2):
mmu-miR-15a-5p, mmu-miR-297a-5p

microRNA set: P2ry12
